ZNF554 (zinc finger protein 554)
Homo sapiens, ChEA3 tissue library, osteoblast

Content: genes co-expressed with the factor in samples of this tissue

Co-expressed genes (300):
CYP3A5, SPN, MUC5B, RP11-307A17.2, MIPOL1, OPRD1, SACK1F, KIAA1328, KIR3DX1, WDPCP, NOS1, SSTR2, IGHVII-20-3, TMEM212, FRK, LINC02898, ZBTB8B, RP11-221H10.1, SLC24A4, KPNA5, CCDC125, DPY19L2P2, KRT18P1, RP11-188P8.3, RP11-308D16.2,
REDIC1, CFAP54, HLA-DQA1, RP11-398A8.1, CA5A, SLC27A5, ATP10B, RASEF, FCAR, FAM221A, IL12RB1, CYSLTR1, FAM228B, RP11-10O17.1, RP11-153I24.5, ADGRD2, RPAP2, ASTN2, MGAT4C, SLC35E3, TMEM182, MYO15A, CFAP97D1, FAM241A, C4orf36,
CRX, NWD1, TOGARAM2, SULT1B1, GYG2P1, RP11-124D2.7, NANOG, ZNF556, HNRNPA1P54, PRDM7, NOPCHAP1, GLIPR1L2, MYH7B, KIF6, NUGGC, A2ML1, SPATS1, TCEAL4P1, LIN28A, HELB, FSIP2, HP, KB-1562D12.2, RP11-568G20.2, ATP9B,
ATXN3, ZC3H12D, ZNF713, RP11-536C10.3, SIDT1, GNRHR2, RP11-719K4.7, TTC6, KCNJ5, TMEM225, FAM135B, MCF2L2, PIGR, CYP4F8, RP5-1000K24.2, ZC3H11D, AL023806.1, MACC1, IYD, GFI1B, SLC44A3-AS1, LYPD5, KIAA2012, AGBL1, HYAL6P,
VAV1, RP1-76C18.1, CTD-2022H16.1, MTND4P11, MRPS17P1, KLHL6, DNAH2, UNC80, CFAP74, ELOCP33, LY9, HTN3, AP005901.1, LILRA2, CALB1, RP11-169L17.3, CDH7, CES3, RP11-153M7.3, ATP1A4, SAG, RASSF6, TMEM266, SPINK9, RP13-643D4.1,
PTPN7, HMGB3P18, RP11-74M13.4, FCRL2, PLEKHD1, SLC14A2, TMPRSS3, NCKAP1L, GADL1, RP11-270M14.1, OLA1P3, LRRTM4, LRRC74B, MRPS36P2, HAMP, RP11-402K9.1, CFAP221, TRPM8, SPP2, SVOP, REXO1L1P, RP11-809N15.3, C16orf82, STRC, CATSPERG,
ZNF891, ASB3, AC073065.3, RP11-586D19.1, SLFN12L, SLC4A5, AL353898.1, ZNF383, RP11-347H15.1, KLRD1, AC073333.1, OR11H1, IZUMO2, PGPEP1, SYT17, MROH7, SFTPB, HRG, RDH16, CFAP107, RP11-804M7.1, MPIG6B, CYP1A2, RP11-589C21.1, CD22,
AC002486.2, AKIRIN2P1, IGKV1OR22-1, IPPKP1, MTCO1P4, RP11-399F4.1, RP4-717M23.2, E2F3P2, DDX25, OPHN1, ADRA1A, CTD-2521M24.4, RP11-748L13.2, AC010287.1, CFAP92, KLK10, HBG2, VWA5B1, SLC36A2, NPFFR1, CD209, SCNN1G, COL28A1, ACBD7, PRND,
FGD2, MORC4, CTB-52I2.3, GPR142, BEND2, TNFRSF9, ATAD3C, PLIN5, RPL21P122, RP11-56P9.10, STK33, ZNF26, SMIM31, C2CD3, ORC4, AC156455.2, CHRNB4, DOCK8, CYP3A43, HERC2P5, CD300LG, HBM, IGHV3OR16-13, LACTBL1, USP17L27,
USP17L28, USP17L29, USP17L30, DNAH9, CHRNA7, SLC25A45, DUX4L17, NLRP12, NIFKP8, CR1, UBQLN3, NIBAN3, ACOXL, HERC2P8, RP11-331G2.6, USP17L22, CTB-88F18.2, SGSM1, HSD17B13, SLC26A8, GUSBP3, RGR, AKR1D1P1, MED9, AL691477.1,
DCDC1, C12orf60, RP11-526A4.1, EPHA10, CD300E, HMHB1, FUT6, LA16C-60G3.7, GALR1, OR51C1, IDO2, CYP17A1, AHCYP5, FAM231C, MOGAT3, TRIM40, PCDHA4, KCNC2, RP4-701O16.5, RP11-22N12.2, GAB2, MC2R, MOBP, ZIK1P1, SCIMP,
RIMS2, PADI6, ADGRF1, SV2B, IL40, PRSS40A, RP4-569D19.5, ROCK1P1, SIGLEC11, RP4-809F18.1, CEACAM18, RP1L1, SRRM4, GDA, PCSK5, CLEC3A, IL10, PGA3, MUC4, KIF1C, MGC2752, LST1, GOLGA6L2, PRR20C, IL9RP2
